Phenotype: sensitive to papulacandin B
Species: Schizosaccharomyces pombe
Database: PomBase single-locus phenotype annotations
Description: A phenotype observed in the vegetative growth phase of the life cycle in which cells show increased sensitivity to papulacandin B. Cells stop growing (and may die) at a concentration of papulacandin B that allows wild type cells to grow.
Identifier: FYPO:0000109
Synonyms: hypersensitive to papulacandin B; sensitive to papulacandin B during vegetative growth
Parent terms: is a increased sensitivity to chemical during vegetative growth

Genes whose perturbation gives this phenotype (4):
- pck1 (protein kinase C (PKC)-like Pck1): pck1::ura4+ (disruption, Not assayed or wild type, cell growth assay) PMID:10504305
- rho1 (Rho family GTPase Rho1): rho1+ (wild_type, Overexpression, cell growth assay) PMID:8887550; rho1+ (wild_type, Overexpression, cell growth assay) PMID:9372443; rho1-F40Y (amino_acid_mutation, Overexpression, cell growth assay) PMID:9372443; 1 more
- pck2 (protein kinase C Pck2): pck2::LEU2 (disruption, Not assayed or wild type, cell growth assay) PMID:10504305
- bgs1 (primary septum and spore wall linear 1,3-beta-glucan synthase catalytic subunit Bgs1): cps1-12 (unknown, cell growth assay) PMID:9401022
